GO term: positive regulation of DNA binding
Species: Canis lupus familiaris
Database: Gene Ontology annotations
Description: Any process that increases the frequency, rate or extent of DNA binding. DNA binding is any process in which a gene product interacts selectively with DNA (deoxyribonucleic acid).
Identifier: GO:0043388
Synonyms: up regulation of DNA binding; up-regulation of DNA binding; upregulation of DNA binding
Parent terms: is a positive regulation of binding; is a regulation of DNA binding
Aspect: biological process
Evidence codes: ISS sequence or structural similarity

Genes annotated directly (2):
- TXN (thioredoxin): involved in, ISS
- EGF (epidermal growth factor): involved in, ISS
